GO term: aldose 1-epimerase activity
Species: Mus musculus
Database: Gene Ontology annotations
Description: Catalysis of the reaction: alpha-D-glucose = beta-D-glucose. Also acts on L-arabinose, D-xylose, D-galactose, maltose and lactose.
Identifier: GO:0004034
Parent terms: is a racemase and epimerase activity, acting on carbohydrates and derivatives
Aspect: molecular function
Evidence codes: IBA biological aspect of ancestor; IEA electronic annotation; ISO sequence orthology; ISS sequence or structural similarity

Genes annotated directly (1):
- Galm (galactose mutarotase): enables, IEA; ISO; ISS; IBA; 1 more
